Organism: Xenopus laevis
Source: Alliance of Genome Resources disease annotations
Evidence codes: IEA electronic annotation

Associated genes (2):
- hpca.L (hippocalcin L homeolog): implicated via orthology, IEA based on HPCA (Hsa)
- hpca.S (hippocalcin S homeolog): implicated via orthology, IEA based on HPCA (Hsa)

Disease: torsion dystonia 2
A dystonia that initially involves the distal limbs and later involves the neck, orofacial, and craniocervical regions, and has material basis in autosomal recessive inheritance of homozygous or compound heterozygous mutation in the hippocalcin (HPCA) gene on chromosome 1p35.
Identifier: DOID:0090038
Synonyms: dystonia musculorum deformans 2; dystonia musculorum deformans type 2; DYT2; HPCA-RELATED CONDITION; torsion dystonia 2, autosomal recessive; torsion dystonia 2, autosomal recessive type
Parent terms: is a autosomal recessive disease; is a Dystonia Musculorum Deformans
